XK
Homo sapiens, miEAA, NPInter mature

microRNAs (16):
hsa-miR-4307 hsa-miR-3125 hsa-miR-586 hsa-miR-512-3p hsa-miR-29b-2-5p hsa-miR-766-3p hsa-miR-33a-3p hsa-miR-641 hsa-miR-146b-3p hsa-miR-452-3p hsa-miR-33b-3p hsa-miR-2052 hsa-miR-146a-3p hsa-miR-4280 hsa-miR-31-5p hsa-miR-876-3p
